Cell type: Glial cell, Adrenal gland
Species: Mus musculus
Database: CellMarker 2.0
Cell Ontology: CL:0000125
Papers: Single-nuclei transcriptomes from human adrenal gland reveal distinct cellular identities of low and high-risk neuroblastoma tumors. Nature communications 2021 (PMID 34493726)
Tissue: Adrenal gland
Condition: normal

Marker genes (2):
- S100b (S100 protein, beta polypeptide, neural): experiment (PMID 34493726)
- Sox10 (SRY (sex determining region Y)-box 10): experiment (PMID 34493726)
